Organism: Homo sapiens
Source: RegNetwork

Targets (1):
- MAGED1 (MAGE family member D1)

Regulator: SIRT7 (sirtuin 7)
